Organism: Homo sapiens
Source: Harmonizome dataset Pathway Commons Protein-Protein Interactions
Set type: interacting protein
Association: protein-protein associations from low-throughput or high-throughput protein-protein interaction data
Measurement: association by data aggregation

Genes (26):
ACTN2, AKAP9, APCS, CAMK2A, CAMK2B, CAMK2D, CAMK2G, CASR, DLG4, F10, F13A1, F8, F9, FCN1, FCN2, FCN3, GRIN1, GRIN2A, GRIN2B, GRIN2C, GRIN2D, MASP1, MASP2, MBL2, NEFL,
SPARC

Gene list: SLC24A4
solute carrier family 24 (sodium/potassium/calcium exchanger), member 4. This gene encodes a member of the potassium-dependent sodium/calcium exchanger protein family. Alternative splicing results in multiple transcript variants.[provided by RefSeq, Jul 2010] (NCBI Entrez Gene Database, 123041)
Link: http://www.ncbi.nlm.nih.gov/gene/123041
